Relations of Homo sapiens SP6 in MSigDB transcription factor motif sets, through Pathway Commons

SP6 has its expression controlled by AR; CBFA2T2; CBFA2T3; CEBPA; CEBPG; CUX1; ESR1; ETS2; GATA1; GATA4; GFI1; KAT2B; LHX3; MAZ; MYOD1; NF1; NR1H4; PAX2; PAX8; PITX2; POU1F1; POU2F1; POU3F2; POU6F1; RELA.
SP6 has its expression controlled by RORA; RUNX1; SPI1; STAT3; TCF3; VSX1; ZEB1; ZIC3.